Organism: Macaca mulatta
Source: Gene Ontology annotations
Aspect: biological process
Evidence codes: IBA biological aspect of ancestor; IEA electronic annotation; ISS sequence or structural similarity

Genes annotated directly (2):
- BAX (BCL2 associated X, apoptosis regulator): involved in, ISS
- TFPT (TCF3 fusion partner): involved in, IBA; IEA

Genes annotated directly: involved in, IEA (30):
- ACVR1C (activin A receptor type 1C)
- APAF1 (apoptotic peptidase activating factor 1)
- BCL10 (BCL10 immune signaling adaptor)
- CARD9 (caspase recruitment domain family member 9)
- CASP8 (caspase 8)
- CASP8AP2 (caspase 8 associated protein 2)
- CLEC7A (C-type lectin domain containing 7A)
- CRADD (CASP2 and RIPK1 domain containing adaptor with death domain)
- DAPK1 (death associated protein kinase 1)
- DIABLO (diablo IAP-binding mitochondrial protein)
- DIDO1 (death inducer-obliterator 1)
- FADD (Fas associated via death domain)
- FASLG (Fas ligand)
- HIP1 (huntingtin interacting protein 1)
- HIP1R (huntingtin interacting protein 1 related)
- MAP3K5 (mitogen-activated protein kinase kinase kinase 5)
- MLLT11 (MLLT11 transcription factor 7 cofactor)
- MOAP1 (modulator of apoptosis 1)
- NODAL (nodal growth differentiation factor)
- P2RX4 (purinergic receptor P2X 4)
- PDE3A (phosphodiesterase 3A)
- PPARD (peroxisome proliferator activated receptor delta)
- PTGIS (prostaglandin I2 synthase)
- PYCARD (PYD and CARD domain containing)
- SGPL1 (sphingosine-1-phosphate lyase 1)
- SHH (sonic hedgehog signaling molecule)
- SLFN12 (schlafen family member 12)
- SMAD3 (SMAD family member 3)
- SYK (spleen associated tyrosine kinase)
- TP53 (tumor protein p53)

Genes annotated directly: involved in, IBA (6):
TM2D1 PAWR ANXA6 DAP DAPL1 DAXX

Further genes annotated to more specific terms (146):
- PDCD10 (programmed cell death 10)
- NOL3 (nucleolar protein 3)
- UACA (uveal autoantigen with coiled-coil domains and ankyrin repeats)
- BCL2L1 (BCL2 like 1)
- STK11 (serine/threonine kinase 11)
- CDIP1 (cell death inducing p53 target 1)
- ITPR1 (inositol 1,4,5-trisphosphate receptor type 1)
- HIPK2 (homeodomain interacting protein kinase 2)
- ERBB3 (erb-b2 receptor tyrosine kinase 3)
- INHBA (inhibin subunit beta A)
- RPS27L (ribosomal protein S27 like)
- EP300 (E1A binding protein p300)
- TRADD (TNFRSF1A associated via death domain)
- ATF2 (activating transcription factor 2)
- TP73 (tumor protein p73)
- TNFRSF10B (TNF receptor superfamily member 10b)
- HIC1 (HIC ZBTB transcriptional repressor 1)
- IFNG (interferon gamma)
- BAG3 (BAG cochaperone 3)
- ERN1 (endoplasmic reticulum to nucleus signaling 1)
- BOK (BCL2 family apoptosis regulator BOK)
- GGCT (gamma-glutamylcyclotransferase)
- SFN (stratifin)
- ARL6IP5 (ADP ribosylation factor like GTPase 6 interacting protein 5)
- IFI27 (interferon alpha inducible protein 27)
- STK25 (serine/threonine kinase 25)
- CASP6 (caspase 6)
- PMAIP1 (phorbol-12-myristate-13-acetate-induced protein 1)
- LOC718594 (caspase recruitment domain-containing protein 8)
- BCL2L11 (BCL2 like 11)
- SELENOK (selenoprotein K)
- PML (PML nuclear body scaffold)
- MCL1 (MCL1 apoptosis regulator, BCL2 family member)
- CASP3 (caspase 3)
- QRICH1 (glutamine rich 1)
- SIVA1 (SIVA1 apoptosis inducing factor)
- CHAC1 (ChaC glutathione specific gamma-glutamylcyclotransferase 1)
- CASP2 (caspase 2)
- JMY (junction mediating and regulatory protein, p53 cofactor)
- DDX5 (DEAD-box helicase 5)
- DNAJC10 (DnaJ heat shock protein family (Hsp40) member C10)
- ATF4 (activating transcription factor 4)
- NLRP1 (NLR family pyrin domain containing 1)
- BID (BH3 interacting domain death agonist)
- ATP2A3 (ATPase sarcoplasmic/endoplasmic reticulum Ca2+ transporting 3)
- LAPTM5 (lysosomal protein transmembrane 5)
- TOPORS (TOP1 binding arginine/serine rich protein, E3 ubiquitin ligase)
- ATM (ATM serine/threonine kinase)
- DYRK2 (dual specificity tyrosine phosphorylation regulated kinase 2)
- BAD (BCL2 associated agonist of cell death)
- SMAD4 (SMAD family member 4)
- ERN2 (endoplasmic reticulum to nucleus signaling 2)
- CASP12 (caspase 12)
- AEN (apoptosis enhancing nuclease)
- CRIP1 (cysteine rich protein 1)
- MAP2K4 (mitogen-activated protein kinase kinase 4)
- TGFB2 (transforming growth factor beta 2)
- BCL2 (BCL2 apoptosis regulator)
- CDKN1A (cyclin dependent kinase inhibitor 1A)
- GSKIP (GSK3B interacting protein)
- IL12A (interleukin 12A)
- SIRT1 (sirtuin 1)
- RRP8 (ribosomal RNA processing 8)
- BCL2L10 (BCL2 like 10)
- GNB1L (G protein subunit beta 1 like)
- PDK1 (pyruvate dehydrogenase kinase 1)
- DDX47 (DEAD-box helicase 47)
- DAB2IP (DAB2 interacting protein)
- NGFR (nerve growth factor receptor)
- FAS (Fas cell surface death receptor)
- TRIB3 (tribbles pseudokinase 3)
- HIPK1 (homeodomain interacting protein kinase 1)
- IKBKE (inhibitor of nuclear factor kappa B kinase subunit epsilon)
- TP53BP2 (tumor protein p53 binding protein 2)
- IFI27L2 (interferon alpha inducible protein 27 like 2)
- ACVR1B (activin A receptor type 1B)
- GABARAP (GABA type A receptor-associated protein)
- HTRA2 (HtrA serine peptidase 2)
- STAMBPL1 (STAM binding protein like 1)
- TP63 (tumor protein p63)
- LOC114675515
- CFLAR (CASP8 and FADD like apoptosis regulator)
- DEDD2 (death effector domain containing 2)
- IFI6 (interferon alpha inducible protein 6)
- CEBPB (CCAAT enhancer binding protein beta)
- TMEM117 (transmembrane protein 117)
- TNFRSF1B (TNF receptor superfamily member 1B)
- DDIT4 (DNA damage inducible transcript 4)
- PDPK1 (3-phosphoinositide dependent protein kinase 1)
- TNFSF10 (TNF superfamily member 10)
- TGFB1 (transforming growth factor beta 1)
- PPP1R13B (protein phosphatase 1 regulatory subunit 13B)
- TNFSF12 (TNF superfamily member 12)
- MYBBP1A (MYB binding protein 1a)
- BAK1 (BCL2 antagonist/killer 1)
- CASP4 (caspase 4)
- FNIP2 (folliculin interacting protein 2)
- SNW1 (SNW domain containing 1)
- RIPK1 (receptor interacting serine/threonine kinase 1)
- EPHA2 (EPH receptor A2)
- BRSK2 (BR serine/threonine kinase 2)
- RHOT1 (ras homolog family member T1)
- CHEK2 (checkpoint kinase 2)
- BBC3 (BCL2 binding component 3)
- PDK2 (pyruvate dehydrogenase kinase 2)
- CASP7 (caspase 7)
- FGFR3 (fibroblast growth factor receptor 3)
- CUL2 (cullin 2)
- STK24 (serine/threonine kinase 24)
- GSK3B (glycogen synthase kinase 3 beta)
- ATP2A1 (ATPase sarcoplasmic/endoplasmic reticulum Ca2+ transporting 1)
- DDIT3 (DNA damage inducible transcript 3)
- LOC713572
- TNF (tumor necrosis factor)
- ZNF622 (zinc finger protein 622)
- G0S2 (G0/G1 switch 2)
- KLC1 (kinesin light chain 1)
- PRKDC (protein kinase, DNA-activated, catalytic subunit)
- TNFRSF10A (TNF receptor superfamily member 10a)
- ITGAV (integrin subunit alpha V)
- CASP9 (caspase 9)
- CYP1B1 (cytochrome P450 family 1 subfamily B member 1)
- HINT1 (histidine triad nucleotide binding protein 1)
- IER3 (immediate early response 3)
- IFI16 (interferon gamma inducible protein 16)
- POU4F1 (POU class 4 homeobox 1)
- VDAC2 (voltage dependent anion channel 2)
- LOC718576
- A0A1D5QE29
- TMEM109 (transmembrane protein 109)
- PHLDA3 (pleckstrin homology like domain family A member 3)
- LGALS12 (galectin 12)
- A0A1D5Q6Q1
- BAG6 (BAG cochaperone 6)
- RNF186 (ring finger protein 186)
- IFI27L1 (interferon alpha inducible protein 27 like 1)
- CUL1 (cullin 1)
- FHIT (fragile histidine triad diadenosine triphosphatase)
- NXPE3 (neurexophilin and PC-esterase domain family member 3)
- DDX3X (DEAD-box helicase 3 X-linked)
- RHOT2 (ras homolog family member T2)
- BCL2A1 (BCL2 related protein A1)
- RNF41 (ring finger protein 41)
- ERO1A (endoplasmic reticulum oxidoreductase 1 alpha)
- DELE1 (DAP3 binding cell death enhancer 1)
- E2F1 (E2F transcription factor 1)

GO term: apoptotic signaling pathway
The series of molecular signals which triggers the apoptotic death of a cell. The pathway starts with reception of a signal, and ends when the execution phase of apoptosis is triggered.
Identifier: GO:0097190
Synonyms: apoptotic signalling pathway; induction of apoptosis by extracellular signals
Parent terms: is a signal transduction; part of apoptotic process
Child terms with annotated genes: release of cytochrome c from mitochondria (15); extrinsic apoptotic signaling pathway (57); intrinsic apoptotic signaling pathway (117); mitochondrial outer membrane permeabilization (4)
